Organism: Mus musculus
Source: Rat Genome Database disease ontology annotations
Evidence codes: IDA direct assay; IEP expression pattern; IMP mutant phenotype; ISO sequence orthology

Genes annotated directly (23):
- Apoe (apolipoprotein E): treatment, ISO PMID:18515564
- Atm (ataxia telangiectasia mutated): ameliorates, IMP PMID:24370835
- Ccl2 (C-C motif chemokine ligand 2): severity, IMP PMID:16997857
- Ccl20 (C-C motif chemokine ligand 20): IEP PMID:15287366
- Ccr5 (C-C motif chemokine receptor 5): IMP PMID:16476970; IMP PMID:18798077
- Ccr6 (C-C motif chemokine receptor 6): IEP PMID:15287366
- Cd274 (CD274 antigen): IMP PMID:16253242
- Cxcr3 (C-X-C motif chemokine receptor 3): IMP PMID:18798077
- Eif2ak2 (eukaryotic translation initiation factor 2-alpha kinase 2): treatment, IMP PMID:15670795
- Ifnb1 (interferon beta 1, fibroblast): treatment, IMP PMID:15670795
- Ifng (interferon gamma): IMP PMID:12162877
- Il10 (interleukin 10): treatment, IDA PMID:22467659
- Il1b (interleukin 1 beta): IEP PMID:10624423
- Il1rn (interleukin 1 receptor antagonist): treatment, ISO PMID:15258192
- Il21 (interleukin 21): treatment, IMP PMID:21204603; IMP PMID:29370719
- Il23a (interleukin 23, alpha subunit p19): IEP PMID:12162874
- Kdr (kinase insert domain protein receptor): IEP PMID:16951377 | treatment, IDA PMID:16951377
- Rnasel (ribonuclease L (2', 5'-oligoisoadenylate synthetase-dependent)): treatment, IMP PMID:15670795
- Stat4 (signal transducer and activator of transcription 4): susceptibility, IMP PMID:17266445
- Tlr2 (toll-like receptor 2): IMP PMID:17686871
- Tlr4 (toll-like receptor 4): IMP PMID:17686871; ISO PMID:17667620
- Tlr9 (toll-like receptor 9): IMP PMID:17686871
- Tnf (tumor necrosis factor): IEP PMID:10624423; IMP PMID:12162877

Disease: herpes simplex virus keratitis
A keratitis that has material basis in herpes simplex type infection.
Identifier: DOID:0080158
Synonyms: herpes simplex keratitides; Herpes Simplex Keratitis; Keratitis, Herpetic; ocular herpes simplex
Parent terms: is a keratitis; is a herpes simplex; is a Viral Eye Infections
